# positive regulation of histone methylation (GO:0031062)

Organism: Homo sapiens
Source: miEAA, GO Annotations indirect mature

microRNAs (250):
hsa-miR-4685-5p hsa-miR-425-5p hsa-miR-4669 hsa-miR-7110-3p hsa-miR-186-5p hsa-miR-100-5p hsa-let-7i-5p hsa-miR-4716-3p hsa-miR-642a-3p hsa-miR-4802-3p hsa-miR-4447 hsa-miR-6089 hsa-miR-3190-5p hsa-miR-4436b-3p hsa-miR-3972 hsa-miR-6817-3p hsa-miR-3157-5p hsa-miR-4666b hsa-miR-6771-3p hsa-miR-103a-3p hsa-let-7f-5p hsa-miR-4699-5p hsa-miR-132-3p hsa-miR-6825-5p hsa-miR-4478
hsa-miR-4722-5p hsa-miR-512-5p hsa-miR-17-5p hsa-miR-4253 hsa-miR-25-3p hsa-miR-6879-5p hsa-miR-4689 hsa-miR-1275 hsa-let-7a-5p hsa-miR-5680 hsa-miR-151a-5p hsa-miR-4745-3p hsa-miR-609 hsa-miR-548s hsa-miR-9-5p hsa-miR-4679 hsa-miR-5010-5p hsa-miR-2467-5p hsa-miR-155-3p hsa-miR-6805-5p hsa-miR-493-5p hsa-miR-3148 hsa-miR-107 hsa-miR-181a-5p hsa-miR-138-5p
hsa-miR-23a-3p hsa-miR-5583-3p hsa-miR-1911-3p hsa-miR-4783-3p hsa-miR-4511 hsa-miR-4786-5p hsa-miR-6837-5p hsa-miR-2682-5p hsa-miR-1180-3p hsa-miR-204-5p hsa-miR-6851-5p hsa-miR-6794-5p hsa-miR-3921 hsa-miR-449b-5p hsa-miR-6511a-5p hsa-miR-4525 hsa-miR-193b-3p hsa-miR-4999-3p hsa-miR-363-3p hsa-miR-29c-3p hsa-miR-8070 hsa-miR-451b hsa-miR-4649-3p hsa-miR-133b hsa-miR-1262
hsa-miR-449b-3p hsa-miR-6512-3p hsa-miR-221-3p hsa-miR-4793-3p hsa-miR-193a-3p hsa-miR-500a-3p hsa-miR-3975 hsa-miR-4653-5p hsa-miR-3973 hsa-miR-3160-3p hsa-miR-520h hsa-miR-199a-5p hsa-miR-27b-3p hsa-miR-7160-3p hsa-miR-6736-5p hsa-miR-1224-5p hsa-miR-767-5p hsa-miR-8076 hsa-miR-4474-5p hsa-miR-6776-5p hsa-miR-30e-3p hsa-miR-34a-3p hsa-miR-449c-5p hsa-miR-194-3p hsa-miR-6804-5p
hsa-miR-92a-3p hsa-miR-543 hsa-miR-4701-3p hsa-miR-198 hsa-miR-301b-5p hsa-miR-3133 hsa-miR-367-3p hsa-miR-766-3p hsa-miR-6876-5p hsa-miR-3929 hsa-miR-4458 hsa-miR-8485 hsa-miR-6720-5p hsa-miR-6838-5p hsa-miR-16-5p hsa-miR-3144-3p hsa-miR-7843-5p hsa-miR-520g-3p hsa-miR-6799-5p hsa-miR-6742-3p hsa-let-7d-5p hsa-miR-4723-5p hsa-miR-5008-5p hsa-miR-92b-3p hsa-miR-6798-5p
hsa-miR-874-5p hsa-miR-6077 hsa-miR-196b-3p hsa-miR-32-5p hsa-miR-4423-3p hsa-miR-195-5p hsa-miR-4500 hsa-miR-15a-5p hsa-miR-15b-5p hsa-miR-4519 hsa-miR-6753-5p hsa-miR-940 hsa-miR-5006-5p hsa-miR-155-5p hsa-miR-586 hsa-miR-296-3p hsa-miR-99a-5p hsa-miR-6828-5p hsa-miR-508-5p hsa-miR-4476 hsa-miR-217-5p hsa-miR-548at-5p hsa-miR-6849-3p hsa-let-7e-5p hsa-let-7g-3p
hsa-miR-542-3p hsa-miR-4257 hsa-miR-331-3p hsa-miR-3915 hsa-miR-3188 hsa-miR-485-5p hsa-miR-877-3p hsa-miR-1202 hsa-miR-3978 hsa-miR-100-3p hsa-miR-4632-5p hsa-miR-520c-3p hsa-miR-181b-5p hsa-miR-6730-3p hsa-miR-6884-5p hsa-miR-1910-3p hsa-miR-216a-5p hsa-miR-7703 hsa-miR-6873-3p hsa-miR-34a-5p hsa-miR-23b-3p hsa-miR-34c-5p hsa-miR-215-5p hsa-miR-484 hsa-miR-4755-3p
hsa-miR-125b-5p hsa-miR-4668-5p hsa-miR-671-5p hsa-miR-6783-5p hsa-miR-7162-3p hsa-let-7c-3p hsa-miR-192-5p hsa-miR-615-3p hsa-miR-424-5p hsa-miR-4691-3p hsa-miR-4304 hsa-miR-98-5p hsa-miR-124-3p hsa-let-7g-5p hsa-miR-126-3p hsa-miR-142-5p hsa-miR-6870-5p hsa-miR-181c-5p hsa-miR-3926 hsa-miR-200c-3p hsa-miR-3667-5p hsa-miR-181d-5p hsa-miR-642b-3p hsa-miR-34b-5p hsa-miR-197-3p
hsa-miR-4634 hsa-miR-146a-3p hsa-miR-558 hsa-miR-4457 hsa-let-7c-5p hsa-miR-497-5p hsa-miR-93-5p hsa-miR-373-3p hsa-miR-6079 hsa-miR-4779 hsa-miR-6893-5p hsa-miR-3928-3p hsa-miR-1287-3p hsa-miR-5698 hsa-miR-625-5p hsa-miR-1296-3p hsa-let-7a-2-3p hsa-miR-6808-5p hsa-miR-578 hsa-miR-6858-5p hsa-miR-301a-5p hsa-miR-606 hsa-miR-7113-5p hsa-miR-4764-5p hsa-miR-323b-3p
hsa-miR-22-3p hsa-miR-6735-5p hsa-miR-4472 hsa-miR-4487 hsa-let-7b-5p hsa-miR-128-3p hsa-miR-7111-5p hsa-miR-3918 hsa-miR-328-3p hsa-miR-661 hsa-miR-449a hsa-miR-8065 hsa-miR-6507-3p hsa-miR-199b-5p hsa-miR-144-3p hsa-miR-5700 hsa-miR-548e-5p hsa-miR-99b-5p hsa-miR-3689d hsa-miR-1246 hsa-miR-101-3p hsa-miR-3616-3p hsa-miR-1538 hsa-miR-4665-5p hsa-miR-486-3p
